# GO0008467 heparan sulfate glucosamine 3 sulfotransferase 1 activity

Organism: Mus musculus
Source: miEAA, miRWalk GO mature

microRNAs (1):
mmu-miR-324-3p
